Organism: Homo sapiens
Source: ChEA3 tissue library, colon
Content: genes co-expressed with the factor in samples of this tissue

Co-expressed genes (300):
TMEM207, GSTA2, AHSG, SMLR1, PRAMEF7, LGALS14, FGG, AFP, GPC3, APOM, GSTA7P, OXT, HSD17B14, AVP, RP3-407E4.2, APOA1, SOHLH1, TMPRSS6, F7, TTR, APOH, DNMT3L, PHYHIPL, ITIH2, UBE2V2P1,
SULT1E1, SHLD2P1, CPN1, VTN, GNRH2, C12orf56, SYCP2, PLA2G12B, CES1, RGN, TRIM71, CYP7A1, NAALAD2, MARCHF11, CLDN1, SLC7A7, RHEBP1, MRPS31P1, PON3, XAGE2, PRAMEF8, GSTA1, RP11-78F17.3, FGB, RHEBP2,
GSTA8P, XAGE3, PAGE4, HAVCR1, SLC7A2, SCRN2, VN1R48P, AC018641.7, MYL3, KARS1P2, VN1R51P, AP000647.3, ALB, F10, CH507-9B2.2, OIT3, LGSN, AKR1C1, SLC22A9, RP5-991C6.2, DGAT2, LIPC, GABRA4, RP11-520B13.8, SOAT2,
MSMB, BANF1P2, FAM106C, C3orf22, PRODH, LINC01556, AKR1D1, SLCO2B1, CHRNA2, AKR1C2, C2orf72, ABCC6P2, MRPL49P2, QPRT, RP11-219A15.1, EPO, NADK2, ARID3A, PHYH, HNMT, RP3-407E4.4, RP11-578F21.10, DERA, RBP4, CTD-2218K11.3,
CYMP, PKDCC, N4BP2, AC024082.4, F2, SPATA25, OR4E1, CEP57, CHST13, GLUD1, AGT, AC006133.7, SERPINF2, HAAO, LIN28B, AGXT2, RP1-152L7.5, APOA2, PECR, TMPRSS13, GPC5, CBY2, SCGN, APOC3, FTOP1,
PTCHD3P3, ERP27, KNG1, F13B, DPP4, SLC44A5, FBXO17, COL26A1, NSA2, FUOM, WDR72, FAM217B, IGF2BP1, RP11-815D16.1, CHST9, FLRT3, HPN, PROS1, ARL15, UBL3, TUBA5P, AC079767.3, AC024162.2, AC000111.4, CLNS1A,
TMEM97, SLC5A9, DIO1, RP11-392E22.3, ATRN, UNC93A, KIAA1191, SLC23A1, SERPINA10, GYG2, CLCN5, RP11-472F14.4, DUSP15, RP3-366N23.4, IYD, SC5D, FOXA1, BDH2, SKP2, OXER1, ADGRG6, RP11-454L9.2, ECHDC3, RARS2, AIG1,
SLC19A3, SPATA20, RP11-589B3.7, GULOP, RP11-348H3.4, LPCAT2, SLC25A36, CTD-3057O21.1, PRTFDC1, CTB-167G5.7, MAT1A, GLDC, EIF4EBP2, SERPIND1, MLN, BBOX1, RPL9P8, APOE, ADAM23, LETMD1, KAT14, SMO, ACAD11, AJUBA, RP11-676B18.2,
ZNF33B, CTB-23I7.1, CD302, RP11-407N17.3, OR7E130P, SMARCA1, GSTA5, GRID1, KIF12, POU4F1, DCDC2, RPS3, HAUS4, GPX7, SMTNL2, AIMP1, RDX, ANO6, SERPINA1, SPINK14, C7orf33, PI4KAP2, ZCCHC9, SPTSSB, TOP6BL,
SNX4, BORCS7, PRTG, AC007325.2, TAS2R38, TPD52L1, PRH2, MST1, NODAL, MPC2, HIC2, ASGR1, OCA2, TIA1, DPPA3, OAT, GALM, SESN3, PVALEF, LAMA1, LMBRD2, WEE2, NIPSNAP1, RP11-499O7.4, COX7A2L,
NHLRC3, USP32P1, SETD6P1, SNRPCP9, RP4-631H13.4, FREM2, TET1, GAS2, CERS2, CUL5, FBXO2, FGFR3, CHST3, WDR59, TMEM126B, AC142525.1, KLHL13, SELENOV, ACADSB, TSPAN6, AL589743.1, DCPH1, NLK, PRSS35, RCC2P3,
THRB, APELA, HSDL2, RSL24D1P6, TTLL2, PNPO, RP11-677M14.6, RPS6KA3, RPL39P40, ANKRD49, BIRC2, SMC1B, MEST, AC125232.1, STK31, HGD, KISS1R, TMEM135, CEBPA, GSTA11P, RPS25, LGALS16, RPS27, SLC2A14, CTB-96E2.2

Transcription factor: TFEC (transcription factor EC)
